Organism: Homo sapiens
Source: Enrichr library DisGeNET
Set type: genes associated with a disease
Resource: https://www.disgenet.org

Genes (672):
LCN2 EPHB2 GOLPH3 MMP7 TNFRSF11A MIR122 CDC20 TP63 PCAT1 CDH13 MAPK14 SERPINA13P FASLG HSPB3 CD82 ACTB AKAP13 E2F1 MIR146A MIR193B CSNK1E S100A14 RASSF2 DAPK1 MARCKSL1
SMG1 AKT1 IFNG CELF1 H2AX MAGEA3 FHIT GNAS CRCT1 DACH1 CDC34 MIR183 CDX2 BNIP3 CASP8 HLTF PAQR3 IFNGR1 ENO1 TLR4 GJB2 PAH MTTP DLEC1 JAK1
IL5 GJA1 SEMA6A MMP13 CDK4 IL12RB1 LTBP4 CCN4 SOX9 MIR196A2 NR0B1 CALR BRCA2 MGMT CXCL10 RNF6 GSTT1 SIRT6 MSH3 MIRLET7G GRP IL12B ABCC1 DCC TTK
THY1 FZD5 TSPAN31 PER2 POU2F1 LINC00328 CYP2C9 ERCC1 PTGS1 USP4 RAD23B HLA-DRB1 NR1H4 CRYZ HULC NKD2 GSTM1 RPS6KB1 CDKN2B LINC01194 PTEN MIR382 ETS1 AXL FN1
SSR1 LEF1 CYP1B1 PTPRA PIK3CG TNFRSF14 MIR326 PSG2 EZR CEACAM7 MIR139 DACT2 PRDX1 S100A9 TGM2 WRN CD80 HOOK2 SRC TNF HOXA1 ALOX15B DKK1 EIF4E ITK
VRK1 TFPI2 MYC HMOX1 DCD BBC3 SLC39A6 GSTM3 TPM2 CLPTM1L SLC3A2 SCGB3A1 PTGS2 PIN1 XRCC6 LGR5 HSPG2 CUL2 AMPD1 CDKN1C MSLN POLR2E IVL NAF1 MDC1
FGF4 MUC4 SPHK1 RHBDF2 COMMD3-BMI1 NR1I2 HOTAIR MPO MIR140 FGF2 SAI1 GATA5 MIR491 TENM3 G6PD MLRL ALDH2 MIR34A USP7 CRISPLD2 MIR192 PIK3CD RAD9A GPR39 FBXL19
GEMIN4 TMPRSS11B SEL1L DNMT3B CHFR ADH1B TPM4 MIR141 CRK WNT1 IL27 VAMP8 SLC12A9 RAP1A TMPRSS11A TGFBR2 FGF12 CCN2 BIRC5 PAX2 RAF1 MIR143 IFNA1 SOD2 MUC1
DAB2 RNF2 CEBPB FZD7 ZMAT3 NKX2-8 XRCC3 RGS22 ATM TUG1 CYP2E1 AURKA NELFE TIMP3 IFNA13 MTR RPSA TSC1 PLK1 TRBV20OR9-2 IL32 OIP5 CDCP1 TP73 CYP24A1
IGF1 FRAT1 LGALS3 FGF3 CDKN1A FBXO4 FSD1L ERBB3 MIR340 BANF1 IL6 CD274 PRKCI MIR377 ERBB2 ANGPTL2 TNFSF10 CDC25B IST1 CDKN2A FARP2 MTOR EPHX1 EYA4 HSD17B6
RASSF1 CYP19A1 PNP ALB LIN28A CALCR MMP2 MALAT1 ENG CD38 GLI1 CTAG1B RASSF10 UVRAG MCM5 NAT2 DDIT3 XRCC1 BMI1 PIK3CB MLH3 MYDGF JAK2 SUGP1 TYMS
MAP2K7 HLA-A MET VTCN1 SHH FOXK1 ANXA1 AHSA1 CST3 CTAG1A NQO1 MAL HRAS POLB STC2 PPL ZBTB20 ICAM1 SLC22A3 UCHL1 CCNG2 PLCE1 LATS2 SFN XPC
MAP1LC3B BAGE4 ICAM2 ANGPT1 CXCL12 MDM4 NOS2 PPP3CA IRF2 FAS MIR451A TM4SF1 CDK2 RUNX1 STAT3 MVP NAT1 DCLK1 GATA4 GML EMP1 PRDM2 PDGFRB RSRC2 GSN
CTNNB1 SPINK7 PADI4 KRT10 ERCC2 KDR SRRM2 NOS3 SLCO6A1 GSTM2 MRC1 AFAP1 GSTK1 UBE2E2 ADAMTS9 DNMT1 BCL10 MARCHF8 PCLAF GADD45A GSK3B SMAD2 CASC9 CCK CASP10
EGR1 SPA17 ANXA2 PLCL1 OXA1L GSTP1 MIR203A NFKB1 MAGED1 SLC67A1 SOX2 MAPK1 ZHX2 RAC3 HSPB2 PROX1 LAPTM4B DAG1 XIAP PDK1 CTSL RAB40B SNAI2 STK31 FSD1
FGFR1 MIR205 MAGOH ALOX15 SSX2 CTCFL SLC6A8 CHRNA3 NET1 IGF1R SIRT1 MIR625 EPCAM HPSE MMS22L INTS2 MTDH ALK RB1 TERT MSH2 RBMS3 MIR21 TIMP1 LLGL1
XAF1 MIR34B UBE2L6 CEACAM3 PDCD1LG2 PLG NEIL1 AKR1A1 TGM3 FBXW7 PTBP1 CXCR2 CDKN3 RIPK3 RIPK1 TP53 GHRL RRAS2 CCDC54 HGF ADAMTS16 EZH2 FZD1 BSG CCNB1
CASP3 SESN2 ZC3H12A TXNRD1 SERPINB3 PECAM1 FSCN1 AQP3 OGG1 MAX HDGF MT-CO2 POLDIP2 CLOCK IL2 POU5F1 SOX6 ACAP2 MCC CDC42 GADD45G PRDX2 SATB1 SAFB BRCA1
MIR107 OTUD4 ERBB4 MIR93 MTHFR VDR WNT10A KCNH8 YAP1 ACE CYP2C19 PCNA BAX TGFB1 WLS SET FAT4 NRDC MIR499A CEACAM5 CNTN1 IL18 CXCR4 NR3C1 ADH1C
TP53BP1 BCL2 MIR328 SPRR3 MIR302B CP RNF19A MMP14 CYP26A1 TIMP2 MAP3K3 UBE2K SLC7A5 MIR10B CXCL1 AVP DNAJB6 THRB WWOX ABL1 TERC VEGFC MIRLET7B SNCG TNIP1
FGF13 FZD2 AIMP2 SSX2B GADD45B CD34 PRDX5 IGFBP3 KCNQ1OT1 SKP2 SLC30A7 MLH1 CTTN CDK14 S100A4 PIK3CA SMYD2 ABCB1 CSF3 PNO1 MIR375 SPP1 PRM3 AKAP12 EGF
KRAS WIF1 MIR296 IL17D ODC1 APC UBE2S HOXA13 ARHGAP24 MIR96 TPX2 SERTAD1 RIT1 SULT1A1 MIR224 MIR200C GRB7 VEGFA IL1B BCL2A1 LOXL2 DELEC1 DMBT1 GRAP2 CRP
CXCL2 TGFBI QRSL1 DSC2 MIR423 EMP3 AR KRT16 CCNA2 MTA1 DIABLO DAP LLGL2 CRYAB RPRM TIMM8A MIR148A RARA AFAP1-AS1 KRT7 DPYD TNFRSF10B GNG7 TGFBR1 WDR20
LIN28B LY6K FBXO32 FEN1 MXD1 PRRX1 RPE65 NME1 MMP9 MAD2L1 CYP2A6 ISG15 PHB1 MIR214 TNFRSF10A STK11 TUFM KCNH4 SOX17 REG1A RIMS2 PCYT1A LRP1 TRAP1 RAD51
ICAM3 RUNX3 NQO2 NOG SST MTSS1 KLF4 RPL34 BUB1B HSPB1 HPGDS MIR17HG MAP3K11 CYP1A1 MIR373 ELK1 MT1G EGFR PEG10 NANS EIF4EBP1 LZTS1 TPM1 TRAF6 IGF2
ERCC4 MIR27A MIR1294 IL23R CDH1 MIR145 ARG1 FOXA1 MMP10 DPEP1 PGF ALDH1A1 EIF2AK2 ADH7 CCN1 GAEC1 PDPK1 CRNN MEG3 PUF60 DDX5 SMAD4 RFC1 CCND1 RARB
MIR593 CKAP4 FGF7 PDIK1L ADH4 MIR98 POLR1H NR1H2 GOLM1 SLC22A1 MMP1 HPRT1 GAPDH RBX1 TWIST1 BCL2L1 MDM2 ECRG4 FOXC2 MIRLET7C CYP3A5 RBBP6

Gene set: Malignant neoplasm of esophagus
